Organism: Homo sapiens
Source: Rat Genome Database disease ontology annotations
Evidence codes: IAGP association of genotype and phenotype

Genes annotated directly (1):
- PPP1R13L (protein phosphatase 1 regulatory subunit 13 like): IAGP from ClinVar; IAGP from OMIM; IAGP from ClinVar PMID:25741868

Disease: ARRHYTHMOGENIC CARDIOMYOPATHY WITH VARIABLE ECTODERMAL ABNORMALITIES
This disease is characterized by severe dilated cardiomyopathy resulting in death or cardiac transplantation in childhood. Various ectodermal abnormalities may be present in patients.
Identifier: DOID:9006177
Synonyms: ARCME; PPP1R13L-RELATED DISORDER
Parent terms: is a cardiomyopathy
